Organism: Homo sapiens
Source: miEAA, miRWalk GO mature

microRNAs (14):
- hsa-miR-615-3p
- hsa-miR-335-5p
- hsa-miR-744-5p
- hsa-miR-148a-3p
- hsa-miR-141-3p
- hsa-miR-661
- hsa-miR-124-3p
- hsa-miR-22-3p
- hsa-miR-1180-3p
- hsa-miR-320a-3p
- hsa-miR-21-5p
- hsa-miR-519d-3p
- hsa-miR-10b-5p
- hsa-miR-484

microRNA set: GO0070166 enamel mineralization
